Organism: Candida parapsilosis CDC317
Source: Gene Ontology annotations
Aspect: cellular component
Evidence codes: IEA electronic annotation

Genes annotated directly (1):
- BUR2 (Bur2p): part of, IEA

GO term: P-TEFb complex
A dimeric positive transcription elongation factor complex b that comprises a cyclin-dependent kinase containing the catalytic subunit, Cdk9, and a regulatory subunit, cyclin T.
Identifier: GO:0070691
Parent terms: is a cyclin/CDK positive transcription elongation factor complex
